# positive regulation of miRNA catabolic process

Organism: Homo sapiens
Source: Gene Ontology annotations
Aspect: biological process
Evidence codes: IDA direct assay; IGI genetic interaction; IMP mutant phenotype

Any process that activates or increases the frequency, rate or extent of miRNA catabolic process.

Genes annotated directly (13):
- DNM3OS (DNM3 opposite strand/antisense RNA): involved in, IDA (has input RNAcentral:URS00000CF1D2_9606; occurs in prostate stromal cell; part of cellular response to transforming growth factor beta stimulus) PMID:31694982; IDA (has input RNAcentral:URS000024463E_9606; occurs in prostate stromal cell; part of cellular response to transforming growth factor beta stimulus) PMID:31694982; IDA (has input RNAcentral:URS00002F4D78_9606; occurs in prostate stromal cell; part of cellular response to transforming growth factor beta stimulus) PMID:31694982
- GAS5 (growth arrest specific 5): involved in, IDA (has input RNAcentral:URS00000DF6D0_9606; part of cellular response to low-density lipoprotein particle stimulus) PMID:31545249
- HOTTIP (HOXA distal transcript antisense RNA): involved in, IDA (has input RNAcentral:URS000075EBEF_9606; occurs in macrophage) PMID:31002141
- KCNQ1OT1 (KCNQ1 opposite strand/antisense transcript 1): involved in, IGI with RNAcentral:URS000075DD0E_9606 (causally upstream of negative regulation of miRNA-mediated gene silencing; has input RNAcentral:URS000075DD0E_9606) PMID:30241939; IMP (has input RNAcentral:URS00002C11C3_9606; causally upstream of positive regulation of BMP signaling pathway; occurs in mesenchymal stem cell of the bone marrow) PMID:30703347; IDA (has input RNAcentral:URS00003CF1AD_9606; occurs in mesenchymal stem cell of the bone marrow; part of positive regulation of osteoblast differentiation) PMID:32271402
- LIN28B (lin-28 RNA binding posttranscriptional regulator B): involved in, IMP PMID:18951094
- MALAT1 (metastasis associated lung adenocarcinoma transcript 1): involved in, IDA (has input RNAcentral:URS00002620A7_9606) PMID:31168355
- NEAT1 (nuclear paraspeckle assembly transcript 1): involved in, IMP (has input RNAcentral:URS0000394A9E_9606) PMID:28379604
- PNPT1 (polyribonucleotide nucleotidyltransferase 1): involved in, IDA PMID:20547861
- PRAL (p53 regulation associated lncRNA): involved in, IMP (has input RNAcentral:URS000075D16F_9606; part of positive regulation of BMP signaling pathway) PMID:29944867
- PVT1 (Pvt1 oncogene): involved in, IDA (has input RNAcentral:URS00006A0932_9606) PMID:28258379
- XIST (X inactive specific transcript): involved in, IDA (has input RNAcentral:URS00004176D4_9606; occurs in stomach) PMID:29053187
- ZC3H12A (zinc finger CCCH-type containing 12A): involved in, IDA PMID:24048733
- ZSWIM8 (zinc finger SWIM-type containing 8): involved in, IDA PMID:33184234; IDA PMID:33184237

Identifier: GO:2000627
Synonyms: positive regulation of microRNA catabolic process
Parent terms: is a positive regulation of catabolic process; is a regulation of miRNA catabolic process; is a positive regulation of miRNA metabolic process
Regulates: positively regulates miRNA catabolic process
